Organism: Homo sapiens
Source: Harmonizome dataset MiRTarBase microRNA Targets
Set type: microRNA
Association: target gene-microRNA associations from low-throughput or high-throughput microRNA targeting studies
Measurement: association by data aggregation

Genes (24):
AGO1, AKAP11, BCL2L1, BMI1, BRD1, CDKN2A, COL1A2, DCAF8, EEF1A1, HMGA2, HMGB1, IGF2BP1, IL13, KRAS, MAP3K1, MYC, RAB21, RANBP2, RPL12, RRM2, SART3, SFT2D1, TBC1D9, UBE3C

Gene list: hsa-let-7g-5p
Link: http://mirtarbase.mbc.nctu.edu.tw/php/detail.php?mirtid=MIRT000399
